mesenchymal cell
Mus musculus, TISSUES (Jensen lab), knowledge channel; confidence from 1 to 5

An undifferentiated cell found in mesenchyme and capable of differentiating into various specialized connective tissues.

Identifier: BTO:0002625
Parent terms: part of mesenchyme
Aspect: BrendaTissueOBO

Genes annotated directly (3):
- Tnpo1 (transportin 1): confidence 4, UniProtKB-RC
- Dhrs3 (dehydrogenase/reductase 3): confidence 4, UniProtKB-RC
- Foxd2 (forkhead box D2): confidence 4, UniProtKB-RC
